o-carbamimidamidohomoserine
Homo sapiens, DSigDB

Evidence: text mining of abstracts

Genes named with it (1):
- ISYNA1 (inositol-3-phosphate synthase 1): PMID 22101001, 22705907, 23416151, 24169446, 23624824
